Organism: Homo sapiens
Source: Harmonizome dataset NURSA Protein Complexes
Set type: protein complex
Association: protein-protein complex associations by identification of protein in complex recovered using IP-MS
Measurement: protein complex by immuno-precipitation followed by mass spectrometry

Genes (268):
RPL13, RIF1, PNO1, NONO, RPLP0, NOLC1, DTX3L, DDX46, HNRNPH3, ARFGAP3, PCMT1, ATP5F1A, ELOA, RFC1, SYDE1, H1-3, RPL18, POLDIP3, EEF1A1, TRIP13, RFC4, NIFK, NTPCR, CDC5L, RBMXL1,
SNRPN, TUBA4A, TAF9, SNRPA, RPL13A, TUBB, SF3A1, EXOSC8, RBBP4, TOP2B, MTA2, MAGED2, TRIM28, RAVER1, RPL7A, RBM15, SNRPF, DHX9, TBL3, YKT6, POLR1G, KIF23, TUBA3E, CRBN, RPS27A,
DARS1, WDR36, NUP107, ELAVL1, RUSC1, RPL12, SEPTIN9, MSH6, QKI, TOP1MT, COIL, U2AF1, TPR, CCT7, EIF4A2, HCFC1, RAD50, NAT10, KPNA2, RPS19, DDIT4, RPL4, EFTUD2, CBX3, DDX17,
TUBB3, PRPF8, AIP, PARP9, PKD1, MYG1, MSH2, SMC1A, TOP2A, ILF2, NHP2, SF3B2, RFC2, DSP, RPL10, PCBP1, WTAP, DDX21, TUBA1B, RUVBL1, H4C16, PKP3, NUP153, HSPA5, HSPB1,
CCAR2, RPL21, PLOD3, SLTM, CCT6A, H1-10, ANXA2, EIF3A, TUBB4B, HSP90B1, DLAT, ELOC, RPS13, HSPD1, SEPTIN2, MATR3, LAS1L, CKAP5, HNRNPF, EIF2S1, LMNA, FNBP4, EEF1A2, DDX39A, DDX3X,
RUVBL2, PDHX, RPL8, RACGAP1, WDR82, NOP10, NOP56, PCNA, DNM2, MYO18B, RPL14, RPS14, HNRNPA1, SNRPD3, CCT2, ARMC7, POLR1E, RPS3, CNOT1, FIP1L1, SKP1, KIFC1, EPB41L2, RPS8, RPL5,
MARS1, RRN3, SEPTIN10, HSPA1L, EXOSC10, CCT3, HSP90AB1, COPZ1, TPX2, DDX50, PHF8, ALYREF, HNRNPA2B1, CLASP2, HNRNPM, RANBP2, DCD, SPATC1L, PUF60, HRNR, ELOB, EEF1G, RFC5, RPS6, RPL19,
RFC3, EXOSC3, DDX3Y, SPEN, HSPA8, TUBB1, SF3B1, HNRNPH2, TOP1, AKAP8, S100A9, PARP1, HLTF, SEPTIN7, ASAP1, SNRPE, SRP14, HNRNPK, RPL6, ACTB, POLR1C, SNRPD2, PUM1, DMAP1, NUCLEOLIN,
RPL7, RPL15, HNRNPAB, FEN1, MDN1, HDAC1, UBR5, RPLP2, RBM39, DDX52, DIDO1, WRNIP1, HNRNPU, ILF3, H2BC10, H2AC8, PTBP1, NPM1, EXOSC2, DKC1, NUMA1, RBM25, SYMPK, RPRD2, PCBP2,
PRPF40A, TRRAP, CNOT9, TUBAL3, VIM, SMC3, ARID2, DDB1, ACTL6A, XRCC6, EIF4A3, U2AF2, IGFBP3, GCN1, RPL10A, RBM10, SNRNP200, IPO4, MKI67, ENO1, GTF3C4, RPL29, RPL28, DDX5, RPL11,
HSPA1B, API5, KPNA1, AHNAK, RPLP1, MDC1, RPL22, DSG1, PRKDC, GTF2I, KPNB1, CHTOP, IARS1, TARDBP, LDLRAP1, RPS4X, HNRNPD, RPL24

Gene set: BL3622 (DTX3L)
